Organism: Mus musculus
Source: TransmiR v3, ChIP-seq

Level 1: binding at a predicted promoter (11):
- mmu-mir-101c
- mmu-mir-12180
- mmu-mir-3084-2
- mmu-mir-3572
- mmu-mir-5106
- mmu-mir-6236
- mmu-mir-7015
- mmu-mir-7038
- mmu-mir-7089
- mmu-mir-8091
- mmu-mir-8097

Level 2: binding at a promoter supported by high-throughput data (4):
mmu-mir-155, mmu-mir-186, mmu-mir-5128, mmu-mir-6964

Transcription factor: Phf6 (PHD finger protein 6)
